strongyloidiasis
Homo sapiens, Rat Genome Database disease ontology annotations

A parasitic helminthiasis infectious disease that involves infection of the intestine, lungs, skin and central nervous system with nematode Strongyloides stercoralis.

Identifier: DOID:10955
Synonyms: anguilluliasis; disseminated strongyloidiasis; infection by strongyloides; strongyloidiases
Parent terms: is a Central Nervous System Helminthiasis; is a Intestinal Helminthiasis; is a Strongylida Infections; is a Parasitic Lung Diseases; is a Parasitic Skin Diseases
Evidence codes: ISO sequence orthology

Genes annotated directly (2):
- IL18 (interleukin 18): treatment, ISO PMID:16129701
- IL5 (interleukin 5): severity, ISO PMID:9824515
